seminiferous tubule development
Mus musculus, miEAA, miRPathDB GO Biological process mature

microRNAs (2):
- mmu-miR-664-3p
- mmu-miR-503-5p
